GO term: phosphatidylinositol transfer activity
Species: Candida albicans SC5314
Database: Gene Ontology annotations
Description: Removes phosphatidylinositol from a membrane or a monolayer lipid particle, transports it through the aqueous phase while protected in a hydrophobic pocket, and brings it to an acceptor membrane or lipid particle.
Identifier: GO:0008526
Synonyms: phosphatidylinositol carrier activity
Parent terms: is a lipid transfer activity
Aspect: molecular function
Evidence codes: IBA biological aspect of ancestor; ISS sequence or structural similarity; NAS non-traceable author statement

Genes annotated directly (5):
- CAALFM_C603470WA (uncharacterized protein): enables, IBA
- PDR16 (phosphatidylinositol transporter): enables, NAS PMID:15215129; IBA
- PDR17 (Pdr17p): enables, IBA
- SEC14 (phosphatidylinositol/phosphatidylcholine transfer protein): enables, ISS PMID:9387231; IBA
- SFH5 (Sfh5p): enables, IBA
